Disease: 3-methylglutaconic aciduria type 1
Species: Homo sapiens
Database: Alliance of Genome Resources disease annotations
Description: A 3-methylglutaconic aciduria that has material basis in homozygous or compound heterozygous mutation in the AUH gene on chromosome 9q22.31.
Identifier: DOID:0110002
Synonyms: 3-methylglutaconic aciduria type I; 3-methylglutaconyl-CoA hydratase deficiency; 3MG-CoA hydratase deficiency; AUH-RELATED DISORDER; MGA1; MGA type I
Parent terms: is a autosomal recessive disease; is a 3-methylglutaconic aciduria
Evidence codes: IAGP association of genotype and phenotype; IEA electronic annotation

Associated genes (2):
- AUH (AU RNA binding methylglutaconyl-CoA hydratase): implicated via orthology, IEA based on CG8778 (Dme) | implicated, IAGP
- ECHDC2 (enoyl-CoA hydratase domain containing 2): implicated via orthology, IEA based on CG8778 (Dme)
